Bardet-Biedl syndrome 4
Mus musculus, Alliance of Genome Resources disease annotations

A Bardet-Biedl syndrome that has material basis in homozygous mutation in the BBS4 gene on chromosome 15q24.

Identifier: DOID:0110126
Synonyms: BBS4; BBS4-related condition
Parent terms: is a Bardet-Biedl syndrome
Evidence codes: IEA electronic annotation; TAS traceable author statement

Associated genes (1):
- Bbs4 (Bardet-Biedl syndrome 4): implicated, TAS (Bbs4<tm1Vcs>) PMID:15173597; TAS (Bbs4<Gt1Nk>) PMID:15322545; TAS (Bbs4<tm1Vcs>) PMID:15539463; 2 more | implicated via orthology, IEA based on BBS4 (Hsa)
